# Short attention span

Organism: Homo sapiens
Source: Human Phenotype Ontology gene annotations
Further genes annotated only to more specific terms: 394

Reduced attention span characterized by distractibility and impulsivity.

Genes with this phenotype in their diseases (159):
- SNCA: Young-onset Parkinson disease (ORPHA:2828, occasional)
- RNU4-2: neurodevelopmental disorder with hypotonia, brain anomalies, distinctive facies, and absent language (OMIM:620851, 10/11)
- TUBG1: 15q11.2 microdeletion syndrome (ORPHA:261183, occasional)
- ATP10A: Angelman syndrome due to imprinting defect in 15q11-q13 (ORPHA:411515, occasional)
- CDON (cell adhesion associated, oncogene regulated): Septopreoptic holoprosencephaly (ORPHA:280195, frequent)
- PRKAR1B: PRKAR1B-related neurodegenerative dementia with intermediate filaments (ORPHA:412066, frequent)
- SATB1: KOHLSCHUTTER-TONZ SYNDROME-LIKE (OMIM:619229, 2/25)
- HIVEP2: intellectual developmental disorder, autosomal dominant 43 (OMIM:616977, 2/6)
- CBL (Cbl proto-oncogene): CBL-related disorder (OMIM:613563, 1/3)
- IFT27 (intraflagellar transport 27): Bardet-Biedl syndrome (ORPHA:110, frequent)
- SIN3B: SIN3-related intellectual disability syndrome due to a point mutation (ORPHA:500166, occasional)
- PLA2G6: PLA2G6-related neurodegeneration, infantile-onset (ORPHA:35069, occasional); neurodegeneration with brain iron accumulation 2B (OMIM:610217)
- MAN2B1: Alpha-mannosidosis, infantile form (ORPHA:309282, frequent)
- CREBBP: Rubinstein-Taybi syndrome due to CREBBP mutations (OMIM:180849)
- BBS5: Bardet-Biedl syndrome (ORPHA:110, frequent)
- TRIM32: Bardet-Biedl syndrome (ORPHA:110, frequent)
- SYNJ1: Young-onset Parkinson disease (ORPHA:2828, occasional)
- UCHL1: Young-onset Parkinson disease (ORPHA:2828, occasional)
- BBS1: Bardet-Biedl syndrome (ORPHA:110, frequent)
- SLC13A1: hyposulfatemia with skeletal dysplasia (OMIM:621654, 1/1)
- DNAJC6: Young-onset Parkinson disease (ORPHA:2828, occasional)
- BBS7: Bardet-Biedl syndrome (ORPHA:110, frequent)
- CDKN2B: Multiple endocrine neoplasia type 1 (ORPHA:652, occasional)
- CC2D1A: intellectual developmental disorder, autosomal recessive 3 (OMIM:608443, 1/1)
- GRIK2 (glutamate ionotropic receptor kainate type subunit 2): neurodevelopmental disorder with impaired language and ataxia and with or without seizures (OMIM:619580, 2/12)
- MT-ND4: MELAS (ORPHA:550, frequent)
- SRPX2: Rolandic epilepsy-speech dyspraxia syndrome (ORPHA:163721, occasional); Self-limited epilepsy with centrotemporal spikes (ORPHA:1945, occasional)
- TUBB3: Cortical dysgenesis with pontocerebellar hypoplasia due to TUBB3 mutation (ORPHA:300570, occasional)
- SMARCA2: intellectual disability-sparse hair-brachydactyly syndrome (OMIM:601358, 2/3)
- TAOK1: developmental delay with or without intellectual impairment or behavioral abnormalities (OMIM:619575, 2/8)
- NKX2-1: Brain-lung-thyroid syndrome (ORPHA:209905, very rare)
- NTRK1: Hereditary sensory and autonomic neuropathy type 4 (ORPHA:642, occasional)
- CNKSR2: intellectual developmental disorder, X-linked, syndromic, Houge type (OMIM:301008, 7/7)
- SIN3A (SIN3 transcription regulator family member A): SIN3-related intellectual disability syndrome due to a point mutation (ORPHA:500166, occasional)
- SPG11: Autosomal recessive spastic paraplegia type 11 (ORPHA:2822, frequent)
- MT-TL1: MELAS (ORPHA:550, frequent)
- KMT2A: Wiedemann-Steiner syndrome (ORPHA:319182, frequent)
- PUS7: intellectual developmental disorder with abnormal behavior, microcephaly, and short stature (OMIM:618342, 1/3)
- MT-TS2: MELAS (ORPHA:550, frequent)
- SCN9A: Dravet syndrome (ORPHA:33069, occasional)
- VPS13A: Choreoacanthocytosis (ORPHA:2388, occasional)
- PURA: PURA-related severe neonatal hypotonia-seizures-encephalopathy syndrome due to a point mutation (ORPHA:438216, occasional)
- GAS1: Septopreoptic holoprosencephaly (ORPHA:280195, frequent)
- IFT74: Bardet-Biedl syndrome (ORPHA:110, frequent)
- DISP1: Septopreoptic holoprosencephaly (ORPHA:280195, frequent)
- IFT172: Bardet-Biedl syndrome (ORPHA:110, frequent)
- SPRED1: Legius syndrome (ORPHA:137605, occasional)
- TGIF1: Septopreoptic holoprosencephaly (ORPHA:280195, frequent)
- MT-TH: MELAS (ORPHA:550, frequent)
- MKS1: Bardet-Biedl syndrome (ORPHA:110, frequent)
- PINK1: Young-onset Parkinson disease (ORPHA:2828, occasional)
- PNKP: Ataxia-oculomotor apraxia type 4 (ORPHA:459033, occasional)
- MT-TS1 (mitochondrially encoded tRNA serine 1 (UCN)): MELAS (ORPHA:550, frequent)
- IGF1: Growth delay due to insulin-like growth factor type 1 deficiency (ORPHA:73272, very frequent); growth delay due to insulin-like growth factor type 1 deficiency (OMIM:608747, 1/1)
- SDCCAG8: Bardet-Biedl syndrome (ORPHA:110, frequent)
- SNRPN: Angelman syndrome due to imprinting defect in 15q11-q13 (ORPHA:411515, occasional)
- WDPCP: Bardet-Biedl syndrome (ORPHA:110, frequent)
- MT-CO1: MELAS (ORPHA:550, frequent)
- MLXIPL: Williams-Beuren syndrome (OMIM:194050, frequent)
- MT-TF: MELAS (ORPHA:550, frequent)
- ARSA (arylsulfatase A): Metachromatic leukodystrophy, adult form (ORPHA:309271, frequent); Metachromatic leukodystrophy, juvenile form (ORPHA:309263, frequent)
- ARID2: Coffin-Siris syndrome 6 (OMIM:617808, 1/1)
- FOXP1 (forkhead box P1): FOXP1 Syndrome (ORPHA:391372, frequent)
- GABRA1: Dravet syndrome (ORPHA:33069, occasional)
- SYNE1: Autosomal recessive ataxia, Beauce type (ORPHA:88644, frequent)
- PCDH19: Dravet syndrome (ORPHA:33069, occasional)
- FOCAD: liver disease, severe congenital (OMIM:619991, 1/14)
- GABRG2 (gamma-aminobutyric acid type A receptor subunit gamma2): Dravet syndrome (ORPHA:33069, occasional); Self-limited epilepsy with centrotemporal spikes (ORPHA:1945, occasional)
- PSAP: Metachromatic leukodystrophy, adult form (ORPHA:309271, frequent); Metachromatic leukodystrophy, juvenile form (ORPHA:309263, frequent)
- NODAL: Septopreoptic holoprosencephaly (ORPHA:280195, frequent)
- TTC8 (tetratricopeptide repeat domain 8): Bardet-Biedl syndrome (ORPHA:110, frequent)
- BBIP1: Bardet-Biedl syndrome (ORPHA:110, frequent)
- OCA2: Angelman syndrome due to maternal 15q11q13 deletion (ORPHA:98794, frequent)
- KDM6B: neurodevelopmental disorder with coarse facies and mild distal skeletal abnormalities (OMIM:618505, 1/1)
- MBD5: intellectual developmental disorder, autosomal dominant 1 (OMIM:156200, 1/2)
- PRNP: Inherited Creutzfeldt-Jakob disease (ORPHA:282166, frequent)
- SCLT1: Bardet-Biedl syndrome (ORPHA:110, frequent)
- SPTBN1: developmental delay, impaired speech, and behavioral abnormalities (OMIM:619475, 1/29)
- GRIA4: neurodevelopmental disorder with or without seizures and gait abnormalities (OMIM:617864, 2/5)
- FOXP2 (forkhead box P2): 7q31 microdeletion syndrome (ORPHA:251061, occasional)
- SCN1A: Dravet syndrome (ORPHA:33069, occasional)
- SCAPER: Bardet-Biedl syndrome (ORPHA:110, frequent)
- SUCLG1: Fatal infantile lactic acidosis with methylmalonic aciduria (ORPHA:17, occasional)
- ABCD1: X-linked cerebral adrenoleukodystrophy (ORPHA:139396, occasional)
- MT-ND5: MELAS (ORPHA:550, frequent)
- LRRC7: autosomal dominant intellectual developmental disorder 77 (OMIM:621415, 2/2)
- PTRHD1: neurodevelopmental disorder with early-onset parkinsonism and behavioral abnormalities (OMIM:620747, 1/1)
- FBXO11: intellectual developmental disorder with dysmorphic facies and behavioral abnormalities (OMIM:618089)
- SCN1B: Dravet syndrome (ORPHA:33069, occasional)
- PRKN (parkin RBR E3 ubiquitin protein ligase): Young-onset Parkinson disease (ORPHA:2828, occasional)
- CFAP418: Bardet-Biedl syndrome (ORPHA:110, frequent)
- ATP9A: neurodevelopmental disorder with poor growth and behavioral abnormalities (OMIM:620242, 3/3)
- CEP290: Bardet-Biedl syndrome (ORPHA:110, frequent)
- ELN: Williams-Beuren syndrome (OMIM:194050, frequent)
- SBDS: Shwachman-Diamond syndrome (ORPHA:811, occasional)
- PAK3: intellectual developmental disorder, X-linked 30 (OMIM:300558, 3/5)
- PTCH1: Septopreoptic holoprosencephaly (ORPHA:280195, frequent)
- LZTFL1: Bardet-Biedl syndrome (ORPHA:110, frequent)
- CYP27A1: Cerebrotendinous xanthomatosis (ORPHA:909, occasional)
- VPS13C: Young-onset Parkinson disease (ORPHA:2828, occasional)
- MT-ND6: MELAS (ORPHA:550, frequent)
- ZIC2: Septopreoptic holoprosencephaly (ORPHA:280195, frequent)
- CHD8: intellectual developmental disorder with autism and macrocephaly (OMIM:615032, 6/6)
- ASPNAT: N-acetylaspartate deficiency (OMIM:614063)
- ALDH4A1: Hyperprolinemia type 2 (ORPHA:79101, occasional)
- AUH: 3-methylglutaconic aciduria type 1 (OMIM:250950)
- PARK7: Young-onset Parkinson disease (ORPHA:2828, occasional)
- COQ5: coenzyme q10 deficiency, primary, 9 (OMIM:619028, 1/3)
- ATP13A2: Kufor-Rakeb syndrome (ORPHA:306674, frequent)
- NIPA1: 15q11.2 microdeletion syndrome (ORPHA:261183, occasional)
- DLL1: Septopreoptic holoprosencephaly (ORPHA:280195, frequent)
- GRIN2A: Landau-Kleffner syndrome (ORPHA:98818, occasional); Rolandic epilepsy-speech dyspraxia syndrome (ORPHA:163721, occasional); Self-limited epilepsy with centrotemporal spikes (ORPHA:1945, occasional)
- STIL: Septopreoptic holoprosencephaly (ORPHA:280195, frequent)
- DMPK: Congenital-onset Steinert myotonic dystrophy (ORPHA:589821, frequent)
- ARL6: Bardet-Biedl syndrome (ORPHA:110, frequent)
- BBS2: Bardet-Biedl syndrome (ORPHA:110, frequent)
- MID1: Opitz GBBB syndrome (ORPHA:2745, frequent)
- AHCY: S-adenosylhomocysteine hydrolase deficiency (ORPHA:88618, frequent)
- UBE3A: Angelman syndrome due to maternal 15q11q13 deletion (ORPHA:98794, frequent); Angelman syndrome due to imprinting defect in 15q11-q13 (ORPHA:411515, occasional)
- DNAJC21: Shwachman-Diamond syndrome (ORPHA:811, occasional)
- AASS (aminoadipate-semialdehyde synthase): Hyperlysinemia (ORPHA:2203, frequent); hyperlysinemia (OMIM:238700, 1/2)
- NF1: 17q11 microdeletion syndrome (ORPHA:97685, very frequent)
- GLI2: Septopreoptic holoprosencephaly (ORPHA:280195, frequent)
- BBS4: Bardet-Biedl syndrome (ORPHA:110, frequent)
- MT-CO3: MELAS (ORPHA:550, frequent)
- CLTC: intellectual developmental disorder, autosomal dominant 56 (OMIM:617854, 1/12)
- BBS12: Bardet-Biedl syndrome (ORPHA:110, frequent)
- MKKS: Bardet-Biedl syndrome (ORPHA:110, frequent)
- PRMT7: short stature-brachydactyly-obesity-global developmental delay syndrome (OMIM:617157, 1/1)
- SOBP: impaired intellectual development, anterior maxillary protrusion, and strabismus (OMIM:613671, 4/7)
- BBS10: Bardet-Biedl syndrome (ORPHA:110, frequent)
- SETD1A (SET domain containing 1A, histone lysine methyltransferase): neurodevelopmental disorder with speech impairment and dysmorphic facies (OMIM:619056, 5/14)
- HTRA2: Young-onset Parkinson disease (ORPHA:2828, occasional)
- SHH: Septopreoptic holoprosencephaly (ORPHA:280195, frequent)
- MT-TQ (mitochondrially encoded tRNA glutamine): MELAS (ORPHA:550, frequent)
- SRCAP (Snf2 related CREBBP activator protein): Floating-Harbor syndrome (ORPHA:2044, occasional)
- CDKN1B: Multiple endocrine neoplasia type 1 (ORPHA:652, occasional)
- BBS9: Bardet-Biedl syndrome (ORPHA:110, frequent)
- NIPA2: 15q11.2 microdeletion syndrome (ORPHA:261183, occasional)
- EP300: Rubinstein-Taybi syndrome due to CREBBP mutations (OMIM:180849)
- FOXH1: Septopreoptic holoprosencephaly (ORPHA:280195, frequent)
- MT-ND1: MELAS (ORPHA:550, frequent)
- MEN1: Multiple endocrine neoplasia type 1 (ORPHA:652, occasional)
- LRRK2: Young-onset Parkinson disease (ORPHA:2828, occasional)
- SCN2A: Dravet syndrome (ORPHA:33069, occasional)
- MT-TW: MELAS (ORPHA:550, frequent)
- PODXL: Young-onset Parkinson disease (ORPHA:2828, occasional)
- NPHP1: Bardet-Biedl syndrome (ORPHA:110, frequent)
- CRIPTO: Septopreoptic holoprosencephaly (ORPHA:280195, frequent)
- GLRX5 (glutaredoxin 5): Childhood-onset spasticity with hyperglycinemia (ORPHA:401866, frequent)
- EFL1: Shwachman-Diamond syndrome (ORPHA:811, occasional)
- SRPK3: intellectual developmental disorder, X-linked 114 (OMIM:301134, 2/3)
- SIX3: Septopreoptic holoprosencephaly (ORPHA:280195, frequent)
- PTEN: macrocephaly-autism syndrome (OMIM:605309, 1/3)
- MT-CO2: MELAS (ORPHA:550, frequent)
- TFE3: intellectual developmental disorder, X-linked, syndromic, with pigmentary mosaicism and coarse facies (OMIM:301066, 1/2)
- SECISBP2: Short stature-delayed bone age due to thyroid hormone metabolism deficiency (ORPHA:171706, occasional)
- FGF8 (fibroblast growth factor 8): Septopreoptic holoprosencephaly (ORPHA:280195, frequent)
- CEP19: Bardet-Biedl syndrome (ORPHA:110, frequent)

Identifier: HP:0000736
Synonyms: Easily distracted; Easy distractibility; High distractibility; Poor attention span; Problem paying attention
Parent terms: is a Reduced attention regulation
Child terms with annotated genes: Attention deficit hyperactivity disorder (448)
